Abruzzo-Erickson syndrome
Rattus norvegicus, Alliance of Genome Resources disease annotations

A syndrome characterized by cleft palate, coloboma, hypospadias, deafness, short stature, and radial synostosis that has material basis in hemizygous mutation in the TBX22 gene on chromosome Xq21.1.

Identifier: DOID:0111826
Synonyms: ABERS; Charge-Like Syndrome, X-Linked; cleft palate-coloboma-deafness syndrome
Parent terms: is a X-linked monogenic disease; is a syndrome; is a Conductive Hearing Loss; is a Maxillofacial Abnormalities; is a Congenital Limb Deformities
Evidence codes: IEA electronic annotation

Associated genes (1):
- Tbx22 (T-box transcription factor 22): implicated via orthology, IEA based on TBX22 (Hsa)
